# nimesulide

Organism: Homo sapiens
Source: DSigDB
Evidence: text mining of abstracts

Genes named with it (8):
- SLC7A1 (solute carrier family 7 member 1): PMID 20101269, 23377804, 20043943, 23718778, 23142710
- COX8C (cytochrome c oxidase subunit 8C): PMID 22515082, 20654654, 20732820, 23645839, 21192625, 22107987
- MPO (myeloperoxidase): PMID 21645514, 22332641, 24948067, 20882760, 20939553, 23377804
- CASP3 (caspase 3): PMID 22656329, 21176579, 22453101, 22033270, 22332641, 22509279
- PTGS1 (prostaglandin-endoperoxide synthase 1): PMID 24298452, 21349729, 19782545, 21159610, 21192625, 22107987
- TNFSF10 (TNF superfamily member 10): PMID 21220186, 21220186, 23509437, 22914439, 22914439
- PTGES (prostaglandin E synthase): PMID 22287609, 23042097, 23042097, 22387750, 21461920, 21461920
- BCL2 (BCL2 apoptosis regulator): PMID 19772912, 22453101, 22914439, 21458568, 21515351, 21515351
